Set: cadaver
Species: Homo sapiens
Database: Harmonizome dataset GAD Gene-Disease Associations
Set type: disease
Association: gene-disease associations curated from genetic association studies
Measurement: genetic association by data aggregation from genome-wide association and other genetic association studies

Genes (8):
TGFB1, CYP3A5, IL10, PECAM1, TNF, ALCAM, IL4R, SELL
